Organism: Homo sapiens
Source: Gene Ontology annotations
Aspect: biological process
Evidence codes: IEA electronic annotation; IMP mutant phenotype

Genes annotated directly (3):
- ATP2B4 (ATPase plasma membrane Ca2+ transporting 4): involved in, IMP PMID:19287093
- COL18A1 (collagen type XVIII alpha 1 chain): involved in, IEA
- NTRK1 (neurotrophic receptor tyrosine kinase 1): involved in, IEA

Further genes annotated to more specific terms (3):
PKD2, PLEC, PIK3CA

GO term: response to hydrostatic pressure
Any process that results in a change in state or activity of a cell or an organism (in terms of movement, secretion, enzyme production, gene expression, etc.) as a result of a hydrostatic pressure stimulus. Hydrostatic pressure is the force acting on an object in a system where the fluid is at rest (as opposed to moving). The weight of the fluid above the object creates pressure on it.
Identifier: GO:0051599
Synonyms: response to static fluid pressure
Parent terms: is a response to stress; is a response to water
Child terms with annotated genes: cellular response to hydrostatic pressure (3)
